Organism: Homo sapiens
Source: Enrichr library PFOCR Pathways 2023
Set type: genes read from a pathway figure of a published paper
Resource: https://pfocr.wikipathways.org/

Genes (9):
- WEE1 (WEE1 G2 checkpoint kinase)
- ATM (ATM serine/threonine kinase)
- GLS (glutaminase)
- XRCC1 (X-ray repair cross complementing 1)
- RAD50 (RAD50 double strand break repair protein)
- ATR (ATR checkpoint kinase)
- BRCA1 (BRCA1 DNA repair associated)
- TP53 (tumor protein p53)
- POLB (DNA polymerase beta)

Set: PMC7600397 F4
Study: PMC7600397
